# localized osteosarcoma

Organism: Rattus norvegicus
Source: Rat Genome Database disease ontology annotations
Evidence codes: ISO sequence orthology

An osteosarcoma that is confined to a specific site without evidence of spread to other anatomic sites.

Genes annotated directly (1):
- Ccng1 (cyclin G1): treatment, ISO PMID:9322869

Identifier: DOID:3356
Synonyms: localised osteogenic sarcoma; localised osteosarcoma; localized osteogenic sarcoma
Parent terms: is a osteosarcoma
